# corneal disease

Organism: Rattus norvegicus
Source: Alliance of Genome Resources disease annotations
Evidence codes: IEA electronic annotation; IEP expression pattern; IMP mutant phenotype

An eye disease that affects the cornea, which is the transparent surface of the eye that assists in light refraction.

Associated genes (7):
- Cd274 (CD274 molecule): implicated, IMP PMID:22300371
- Cd4 (Cd4 molecule): implicated, IMP PMID:1358194
- Cd86 (CD86 molecule): marker, IEP PMID:19907296
- Il1rn (interleukin 1 receptor antagonist): implicated via orthology, IEA based on IL1RN (Hsa)
- Neurog1 (neurogenin 1): implicated via orthology, IEA based on NEUROG1 (Hsa)
- Tlr2 (toll-like receptor 2): marker, IEP PMID:21918429
- Tnfaip6 (TNF alpha induced protein 6): implicated via orthology, IEA based on TNFAIP6 (Hsa)

Further genes annotated to more specific terms (106):
Agbl1, Aldh18a1, Apoe, B3glct, Bcl2l2, Bdnf, Bmp4, C3, Caprin2, Cat, Ccr5, Cdkn1a, Chrdl1, Chst4, Chst6, Clu, Cntf, Col17a1, Col1a1, Col8a2, Cyp1b1, Cyp4v3, Dcn, Ddr2, Eln,
Elovl4, Fga, Fgf2, Flg, Flt1, Foxc1, Foxe3, Gjb2, Grhl2, Gsn, Gstm1, Gstm2, H2-m10.6l, Hgf, Hmgn2, Il10, Il17a, Il1a, Il1b, Il6, Itgav, Kdr, Kera, Krt12, Loxhd1,
Ltbp2, Maml1, Mcoln1, Mir122, Mmp14, Mmp2, Mmp9, Muc16, Muc4, Muc5ac, Mug6, Nlrp3, Ogg1, Ovol2, Pax6, Pecam1, Pikfyve, Pitx2, Pitx3, Plcb3, Pon1, Ppip5k2, Prdm5, Prdx3, Pxdn,
Pycr1, Rad54l, RT1-A1, RT1-A2, RT1-CE1, RT1-CE11, RT1-CE14, RT1-CE16, RT1-CE2, RT1-M10-ps4, RT1-M2, RT1-S3, Serpinf1, Slc4a11, Tacstd2, Tcf4, Tead1, Tgfbi, Tlr4, Tnf, Tp53, Trem1, Tsc1, Tuba3a, Tuba3b,
Ubiad1, Vegfa, Vegfc, Vsx1, Zeb1, Zfp469

Identifier: DOID:10124
Synonyms: corneal diseases
Parent terms: is a eye disease
Child terms with annotated genes: pterygium (15); sclerocornea (13); cornea plana (1); megalocornea (2); ring dermoid of cornea (1); keratoconus (16); corneal edema (1); trachoma (15); corneal neovascularization (8); corneal degeneration (1); corneal dystrophy (30); keratitis (21); Brittle Cornea Syndrome (2); Corneal Opacity (10)
